# Aminopurvalanol A

Organism: Homo sapiens
Source: DSigDB
Evidence: kinase inhibitor profiling, RBC panel

Targets (9):
- CDK2 (cyclin dependent kinase 2): 4.07% of control activity at 0.5uM; 7.97% of control activity at 0.5uM
- CDK5 (cyclin dependent kinase 5): 0.13% of control activity at 0.5uM; 3.31% of control activity at 0.5uM
- CSNK1G3 (casein kinase 1 gamma 3): 13.4% of control activity at 0.5uM
- FLT3 (fms related receptor tyrosine kinase 3): 8.35% of control activity at 0.5uM
- MAP3K9 (mitogen-activated protein kinase kinase kinase 9): 7.81% of control activity at 0.5uM
- NTRK2 (neurotrophic receptor tyrosine kinase 2): 3.04% of control activity at 0.5uM
- NTRK3 (neurotrophic receptor tyrosine kinase 3): 4.42% of control activity at 0.5uM
- SRC (SRC proto-oncogene, non-receptor tyrosine kinase): 3.75% of control activity at 0.5uM
- YES1 (YES proto-oncogene 1, Src family tyrosine kinase): 7.03% of control activity at 0.5uM
